Transcription factor: KMT2B (lysine methyltransferase 2B)
Species: Homo sapiens
Database: ChEA3 tissue library, breast
Content: genes co-expressed with the factor in samples of this tissue

Co-expressed genes (300):
ARHGAP33, MAU2, GRAMD1A, PKD1, SYMPK, TNK2, ATN1, MROH1, PKD1P6, CAPN15, ZMIZ2, TAF1C, SAMD4B, TUBGCP6, SPPL2B, SNAPC4, BICRA, PRR12, TNRC18, MAPK8IP3, OBSCN, CABIN1, RTEL1-TNFRSF6B, GGA1, DMPK,
TECPR1, LRCH4, MIB2, SUPT5H, RP11-1212A22.1, ANKRD11, INTS1, GLI4, LENG8, RHOT2, ARHGAP39, CICP14, ZC3H3, PPP1R12C, TYK2, CLASRP, COL27A1, NPIPA1, RP11-274B21.3, PPP1R16A, ADAMTS10, EHMT2, FHIP2B, TMEM259, RP11-514P8.6,
CAMTA2, NEURL4, FBRSL1, ATP13A1, NRBP2, MAN2C1, TSC2, CPSF1, LZTR1, C1orf159, CAPN10, SGSM2, CIC, NCOR2, PKD1P1, FBXO46, DENND4B, HDAC10, ZNF316, ARHGEF1, INPP5E, MAST2, WASH2P, FAM157A, TMEM86B,
PNKP, ZNF865, SIX5, ZNF276, ACAP3, PTPN23, CLCN7, MGRN1, ZSWIM4, CUL9, TCIRG1, SRRM2, NISCH, AKAP17A, NPIPB3, SCRIB, MED25, CHKB-CPT1B, DHX34, NPIPB5, PLXNB1, FAAP100, AGAP6, ARFGAP1, D2HGDH,
ZNF862, PTOV1, MAP3K10, SBNO2, FAM193B, OPLAH, TBC1D17, PARP10, LTBP3, VPS9D1, FASTK, HGS, ZFTRAF1, PIDD1, PHRF1, CNKSR1, MZF1, ABHD17A, INPPL1, PIP5K1C, POLRMT, GIGYF1, APBB3, CEP170B, MAP2K7,
ADCK5, ABCA7, LMF1, LMF2, HSF1, AP1G2, SNRNP70, ANO8, PLXNA3, MYO15B, HOOK2, LZTS2, CC2D1A, AHDC1, IDUA, ASB16, TEPSIN, ZBTB48, ANAPC2, AC138969.4, INTS11, MAP3K6, MICAL1, TELO2, RHPN1,
TTLL3, DMWD, SF3A2, ARHGEF10L, CHKB, RHBDF1, WDR6, PI4KAP2, ZNF692, HDAC7, TRABD, EML3, HAUS5, WDR90, PIGQ, WASH6P, MYO9B, SCAF1, DGKZ, TRMT2A, HIP1R, LAMA5, ZNF213, RP11-958N24.1, PILRB,
HDAC6, DCAF15, PAK4, PROSER3, TNFRSF14, JMJD7-PLA2G4B, RING1, E4F1, NCKAP5L, TRIM56, FZR1, KIFC2, NBEAL2, CROCC, PLEKHG2, PLEKHH3, B4GALNT4, RP11-384K6.6, OBSL1, MAP3K11, RNF31, NUMA1, NOXA1, ADGRL1, ATAD3B,
SLC12A7, PPP6R2, WASH7P, PLXNB3, TOP3B, CPT1B, FCSK, AGAP5, ADAMTS13, YJEFN3, SPDYE16, NFIC, MMP25, BRF1, STK25, SZT2, WDR24, AGAP9, SLC38A10, ZNF444, INTS3, ATG4B, KRABD3, CFAP410, PNPLA7,
PLA2G6, RABEP2, ENGASE, AGAP3, UBALD1, CHTF18, BICDL2, SGSM3, MIIP, RP11-231C14.4, PPARD, PICK1, DGKQ, DOT1L, HSF4, BTBD2, TBKBP1, USP20, TAFAZZIN, LIME1, TMEM175, STAT6, CCDC57, KAT2A, YJU2B,
GABBR1, SGSH, RP11-1212A22.4, FOXP4, ZNF205, TEAD3, SPDYE3, KCTD13, PACS2, TSPOAP1, BAHCC1, TBC1D10B, VARS2, AARS2, AGAP4, GAK, PLEKHM1P1, ECHDC2, PELP1, MBD6, KMT2D, ARHGEF17, TESK1, RP11-206L10.2, LCAT,
SLC27A1, PPAN-P2RY11, DOCK6, AC093838.4, CTBP1, SLC25A29, PPP1R13L, PLXNB2, MYL5, STAG3L3, CUL7, MLXIP, MEGF6, SH3BP2, RFNG, FLYWCH1, RAI1, SCAMP4, RUSF1, MAP1S, SMARCA4, PPIL2, OGFR, LRP3, CDAN1
